# E2F7 (E2F transcription factor 7) (part 1 of 3)

Organism: Homo sapiens
Source: GTRD 20.06
Method: at least one ChIP-seq meta-cluster of the factor in the promoter, -1000 to +100 bp from the transcription start site

Bound genes (7733):
AAAS, AAGAB, AAK1, AAMDC, AAMP, AARS1, AASDH, AASS, AATF, ABCA1, ABCA11P, ABCA15P, ABCA17P, ABCA3, ABCA7, ABCB6, ABCB8, ABCB9, ABCC10, ABCC4, ABCD2, ABCF1, ABCF2, ABHD11, ABHD12,
ABHD14A, ABHD14A-ACY1, ABHD14B, ABHD16A, ABHD2, ABI1, ABI2, ABRAXAS1, ABT1, ABTB2, AC001226.1, AC002310.2, AC002470.1, AC003988.1, AC003991.1, AC004477.2, AC004528.2, AC004691.1, AC004817.3, AC004832.5, AC004839.2, AC004895.1, AC004917.1, AC005280.1, AC005288.1,
AC005355.1, AC005523.1, AC005618.1, AC005632.3, AC005696.1, AC005703.1, AC005736.2, AC005759.1, AC005837.4, AC005921.2, AC006238.1, AC006299.1, AC006449.6, AC006483.2, AC007249.1, AC007250.1, AC007513.1, AC007881.3, AC008063.2, AC008406.3, AC008522.1, AC008572.1, AC008581.1, AC008608.2, AC008676.1,
AC008735.2, AC008738.2, AC008764.6, AC009126.1, AC009133.2, AC009133.4, AC009163.7, AC009269.3, AC009309.1, AC009403.2, AC009495.2, AC009495.3, AC009806.1, AC009812.1, AC009961.1, AC010271.2, AC010327.5, AC010336.1, AC010336.2, AC010729.2, AC010761.2, AC010761.5, AC010768.2, AC010976.1, AC010997.5,
AC011445.2, AC011466.1, AC011468.5, AC011481.1, AC011495.3, AC011498.1, AC011815.1, AC012065.1, AC012313.9, AC012358.3, AC012615.1, AC013394.1, AC013451.2, AC013452.2, AC013480.1, AC013553.3, AC013565.3, AC015726.1, AC015795.1, AC015802.4, AC015849.2, AC015912.3, AC015936.2, AC016257.1, AC016722.3,
AC016738.1, AC016773.1, AC016831.1, AC018521.3, AC018653.1, AC018761.2, AC018926.2, AC019131.1, AC019254.2, AC020659.2, AC020922.4, AC020978.4, AC021016.3, AC022034.4, AC022098.2, AC022098.4, AC022146.2, AC022364.1, AC022509.3, AC022509.4, AC022784.3, AC023034.2, AC024575.1, AC024651.2, AC025259.1,
AC025766.1, AC026726.1, AC026803.2, AC027237.4, AC027449.1, AC027644.3, AC027763.2, AC034102.3, AC034198.2, AC040170.1, AC048341.2, AC051619.8, AC053503.5, AC062015.1, AC067930.1, AC068418.1, AC068675.1, AC068724.1, AC069209.1, AC073283.2, AC073314.1, AC073389.1, AC073508.3, AC073657.1, AC073842.2,
AC074011.1, AC074031.1, AC074032.1, AC074286.1, AC078850.2, AC078929.1, AC079305.1, AC079305.3, AC079313.2, AC079949.1, AC079949.2, AC080013.5, AC083880.1, AC084018.1, AC084346.1, AC084398.2, AC087190.2, AC087239.1, AC087521.3, AC087623.3, AC090360.1, AC090409.1, AC090607.5, AC090948.2, AC090970.2,
AC091045.1, AC091062.1, AC091212.1, AC091271.1, AC091564.6, AC091962.1, AC092143.2, AC092155.1, AC092171.4, AC092295.1, AC092435.1, AC092468.1, AC092675.1, AC092807.2, AC092807.3, AC092944.1, AC093010.2, AC093152.1, AC093249.2, AC093503.1, AC093503.2, AC093512.1, AC093620.1, AC096736.1, AC096920.1,
AC098850.2, AC099314.1, AC099343.2, AC099541.1, AC099681.2, AC100791.3, AC103591.3, AC103702.1, AC103740.2, AC104564.2, AC106028.2, AC107308.1, AC108142.1, AC108449.3, AC108751.4, AC110769.2, AC112907.3, AC114271.1, AC114489.1, AC114803.1, AC117383.1, AC118553.1, AC118754.2, AC121338.1, AC124067.4,
AC124276.1, AC125494.1, AC127002.2, AC127522.1, AC128709.1, AC132872.1, AC132872.2, AC133550.3, AC133552.5, AC134772.1, AC135048.3, AC135050.4, AC135178.4, AC137630.3, AC138466.1, AC139149.1, AC142472.1, AC145207.2, AC145285.3, AC234772.2, AC242426.2, AC242426.3, AC243585.1, AC243585.2, AC245014.3,
AC245052.1, AC254629.1, ACAA1, ACAA2, ACACA, ACAD10, ACAD9, ACADS, ACADSB, ACADVL, ACAP3, ACAT2, ACBD3, ACBD4, ACBD5, ACD, ACER2, ACER3, ACIN1, ACLY, ACO1, ACO2, ACOT2, ACOT7, ACOT8,
ACOT9, ACOX2, ACP1, ACP6, ACSL3, ACSS2, ACTB, ACTG1, ACTG2, ACTL6A, ACTMAP, ACTN1, ACTN1-DT, ACTR1B, ACTR2, ACTR3, ACTR3B, ACTR5, ACTR6, ACTR8, ACVR2B, ACYP2, AD000671.3, ADAM10, ADAM15,
ADAMTS1, ADAMTS10, ADAMTS12, ADAMTS3, ADAMTS6, ADAMTS9, ADAR, ADAT1, ADAT3, ADCK2, ADCY6, ADCY6-DT, ADCY9, ADD3, ADD3-AS1, ADGRA2, ADGRB2, ADGRE2, ADGRE5, ADGRG1, ADGRG6, ADGRL1, ADGRL1-AS1, ADIPOR1, ADK,
ADM, ADNP, ADNP2, ADO, ADPRM, ADPRS, ADSL, ADSS1, ADTRP, AEBP2, AEN, AF111167.1, AF129075.2, AF129408.1, AFAP1, AFF1, AFF4, AFF4-DT, AFG1L, AFG2A, AFG2B, AFG3L2, AFMID, AFTPH, AGA,
AGBL2, AGFG2, AGGF1, AGL, AGPAT1, AGPAT4, AGPAT5, AGPS, AGRN, AGTRAP, AHCTF1, AHCY, AHCYL1, AHCYL2, AHI1, AHNAK, AHR, AHRR, AHSA1, AHSA2P, AIDA, AIFM2, AIMP1, AK2, AK5,
AK7, AK8, AK9, AKAP10, AKAP11, AKAP13, AKAP6, AKAP8L, AKAP9, AKIRIN1, AKIRIN2, AKNA, AKNAD1, AKR1A1, AKR1B1, AKR1D1, AKR7A2, AKT1S1, AKTIP, AL008635.1, AL021408.1, AL022313.2, AL023803.3, AL023806.1, AL031665.2,
AL031668.1, AL033528.2, AL034374.1, AL035427.1, AL080276.2, AL109811.4, AL109945.1, AL117332.1, AL118558.3, AL121761.1, AL132801.1, AL132857.1, AL133346.1, AL133551.1, AL135787.1, AL136141.1, AL136301.1, AL136982.7, AL137071.1, AL137802.2, AL138762.1, AL138767.1, AL139035.1, AL139118.1, AL139412.1,
AL139424.1, AL157813.1, AL158152.2, AL160004.1, AL160291.1, AL160408.2, AL161640.1, AL161756.1, AL161937.1, AL162171.1, AL162258.2, AL162386.2, AL163953.1, AL353651.1, AL353708.1, AL353771.1, AL353803.4, AL354707.1, AL354919.1, AL354919.2, AL355994.3, AL356441.1, AL356488.2, AL356859.1, AL357033.3,
AL357500.1, AL358472.4, AL359258.2, AL359397.1, AL359711.2, AL359764.1, AL359878.1, AL365295.1, AL392046.1, AL392172.1, AL449266.1, AL449423.1, AL450468.2, AL451085.1, AL512380.2, AL512604.3, AL513211.1, AL513320.1, AL513321.2, AL590714.1, AL590787.1, AL590822.1, AL591222.1, AL592146.1, AL592164.1,
AL606468.1, AL645608.1, AL645941.1, AL669970.2, AL691482.3, AL731577.2, ALAD, ALCAM, ALDH18A1, ALDH1A2, ALDH2, ALDH3A1, ALDH6A1, ALDH9A1, ALDOA, ALG10, ALG10B, ALG11, ALG14, ALG2, ALG3, ALG5, ALKBH2, ALKBH3-AS1, ALKBH5,
ALKBH6, ALKBH7, ALMS1, ALOX5, ALS2, ALYREF, AMACR, AMBRA1, AMD1, AMOTL2, AMPD2, AMPD3, AMZ2, ANAPC11, ANAPC13, ANAPC2, ANAPC5, ANG, ANGEL2, ANGPT1, ANGPTL4, ANKFY1, ANKHD1, ANKHD1-DT, ANKHD1-EIF4EBP3,
ANKLE2, ANKMY2, ANKRD1, ANKRD11, ANKRD11-AS2, ANKRD13A, ANKRD13C, ANKRD13C-DT, ANKRD13D, ANKRD17, ANKRD17-DT, ANKRD24, ANKRD26, ANKRD28, ANKRD31, ANKRD33BP1, ANKRD34A, ANKRD36, ANKRD37, ANKRD49, ANKRD50, ANKRD52, ANKRD54, ANKRD55-AS1, ANKS1A,
ANKS6, ANLN, ANO10, ANO6, ANP32A, ANP32B, ANP32E, ANTKMT, ANTXR2, ANXA11, ANXA2, ANXA4, ANXA6, AOPEP, AOX1, AP000350.5, AP000640.1, AP000692.2, AP000769.2, AP000785.1, AP000864.1, AP000936.1, AP001107.5, AP001178.1, AP001178.3,
AP001267.1, AP001267.2, AP001267.4, AP001412.1, AP001432.1, AP001437.1, AP001970.1, AP003059.2, AP003064.2, AP003419.2, AP003419.3, AP003555.1, AP004609.1, AP005137.2, AP005264.1, AP005329.3, AP1M1, AP1S1, AP1S2, AP1S3, AP2A1, AP2M1, AP2S1, AP3D1, AP3M1,
AP3M2, AP3S2, AP4B1, AP4E1, AP4M1, AP5Z1, APBA2, APBB2, APBB3, APC, APEH, APEX1, APH1A, APH1B, APIP, APMAP, APOBEC3B, APOL3, APPBP2, APRT, APTR, APTX, AQR, ARAF, ARAP1,
AREG, AREL1, ARF3, ARF4, ARFGAP2, ARFIP1, ARHGAP15, ARHGAP21, ARHGAP4, ARHGAP5, ARHGEF10L, ARHGEF12, ARHGEF17, ARHGEF17-AS1, ARHGEF2, ARHGEF37, ARHGEF40, ARHGEF9, ARID1A, ARID1B, ARID3B, ARID4A, ARID4B, ARID5B, ARIH1,
ARIH2, ARK2N, ARL14EPL, ARL15, ARL16, ARL2, ARL2-SNX15, ARL4A, ARL5A, ARL5B, ARL6IP1, ARL6IP4, ARL6IP6, ARL8B, ARLN, ARMC1, ARMC10, ARMC2, ARMC5, ARMC7, ARMC8, ARMH1, ARMH3, ARMH4, ARNT2,
ARPC1A, ARPC2, ARPC4, ARPC4-TTLL3, ARPC5, ARPC5L, ARPIN, ARPIN-AP3S2, ARRDC3, ARRDC3-AS1, ARRDC4, ARSJ, ARV1, ASAH1, ASAH2B, ASAP1, ASB1, ASB16, ASB16-AS1, ASB7, ASCC3, ASF1A, ASF1B, ASH1L, ASH2L,
ASNSD1, ASRGL1, ASXL1, ATAD2, ATAD2B, ATAD3A, ATAD3B, ATAD5, ATF1, ATF2, ATF3, ATF5, ATF6B, ATF7, ATF7-NPFF, ATF7IP, ATF7IP2, ATG101, ATG16L2, ATG2A, ATG4B, ATG4C, ATG4D, ATG5, ATL3,
ATM, ATN1, ATOSB, ATP13A4, ATP1B1, ATP2A1, ATP2A1-AS1, ATP2A2, ATP2B1, ATP2B4, ATP2C1, ATP5F1A, ATP5MC1, ATP5MK, ATP5PB, ATP5PD, ATP5PF, ATP5PO, ATP6V0A1, ATP6V0D1, ATP6V0D1-DT, ATP6V0E1, ATP6V1A, ATP6V1D, ATP6V1E2,
ATP6V1F, ATP6V1G2, ATP6V1G2-DDX39B, ATP6V1H, ATP7B, ATP8A1, ATP8B1-AS1, ATP9B, ATPAF1, ATPAF2, ATPSCKMT, ATR, ATRAID, ATRX, ATXN10, ATXN2L, ATXN7L1, ATXN7L2, AUH, AUNIP, AUP1, AURKA, AURKAIP1, AVL9, AVPI1,
AXDND1, AXIN1, AXL, AZI2, AZIN1, B3GALNT2, B3GAT3, B4GALT1, B4GALT1-AS1, B4GALT3, BAALC, BACC1, BACE1, BAG1, BAG6, BAHCC1, BAHD1, BAK1, BANF1, BANP, BAP1, BATF2, BATF3, BAZ1A, BAZ1B,
BAZ2A, BAZ2B, BBC3, BBS10, BBS7-DT, BBX, BCAP29, BCAR1, BCAR3, BCAS2, BCAS3, BCAS4, BCAT2, BCCIP, BCDIN3D-AS1, BCKDHA, BCKDK, BCL2L1, BCL2L12, BCL2L13, BCL2L14, BCL7C, BCL9, BCL9L, BCS1L,
BDH1, BDKRB1, BDKRB2, BDNF, BEND7, BEST1, BEST3, BET1L, BFAR, BFSP1, BHLHE40, BHLHE41, BICD1-AS1, BICRA, BICRAL, BIN1, BIRC3, BLID, BLM, BLOC1S1, BLOC1S2, BLOC1S3, BLOC1S5, BLOC1S5-TXNDC5, BLOC1S6,
BLTP1, BLTP2, BLTP3B, BLTP3B-DT, BLZF1, BMAL1, BMAL2, BMF, BMP1, BMP2K, BMP2K-DT, BMP8B, BMPR1A, BMPR1B, BNC2, BNIP1, BNIP2, BNIP3L, BOD1, BOLA1, BORA, BORCS7, BORCS8, BPHL, BPNT1,
BPNT2, BPTF, BRAF, BRAP, BRAT1, BRCA1, BRCA2, BRD1, BRD2, BRD3OS, BRD4, BRF2, BRI3, BRI3BP, BRINP2, BRIX1, BRME1, BRMS1, BRMS1L, BROX, BRPF1, BRSK2, BRWD1, BSCL2, BSDC1,
BSG, BTBD1, BTBD10, BTBD19, BTBD8, BTD, BTF3L4, BTG1, BTG2-DT, BTRC, BUB1B, BUB3, BUD13-DT, BUD23, BUD31, BX284668.6, BYSL, BZW1, BZW2, C10orf143, C10orf55, C11orf24, C11orf58, C11orf71, C11orf91,
C12orf57, C12orf60, C12orf76, C13orf46, C14orf93, C15orf40, C15orf61, C16orf46, C16orf95-DT, C17orf67, C17orf75, C19orf25, C19orf38, C19orf44, C19orf47, C19orf48P, C1D, C1orf198, C1orf21, C1orf35, C1orf74, C1QL4, C1QTNF2, C1QTNF6, C1QTNF9,
C1QTNF9B, C1R, C1RL, C1RL-AS1, C1S, C20orf141, C20orf96, C21orf91, C22orf39, C2CD2L, C2CD3, C2CD5, C2orf92, C3orf38, C4orf33, C4orf36, C4orf46, C4orf51, C5orf15, C5orf24, C6orf132, C6orf136, C6orf141, C6orf52, C6orf89,
C7orf25, C8orf58, C9, C9orf43, C9orf72, C9orf78, CA1, CA2, CA5BP1, CAAP1, CAB39, CABLES2, CACNA1A, CACNA2D4, CACTIN, CACUL1, CACYBP, CADM1, CADM4, CAGE1, CALCOCO1, CALD1, CALHM5, CALM2, CALM3,
CALML4, CALR3, CALU, CAMK2B, CAMK2D, CAMK2N1, CAMK2N2, CAMKK2, CAMKMT, CAMSAP2, CAMTA1, CAND1, CANT1, CANX, CAP1, CAPG, CAPN1, CAPN1-AS1, CAPN15, CAPN2, CAPRIN1, CAPRIN2, CAPZA2, CAPZB, CARD10,
CARD14, CARD8, CARD8-AS1, CARHSP1, CARHSP1-DT, CARM1, CARNMT1, CARS1, CARS2, CASC18, CASC3, CASKIN2, CASP2, CASP3, CASP4, CASP6, CASP8, CASP8AP2, CASP9, CASS4, CAST, CASTOR3P, CATIP-AS1, CATSPER2P1, CATSPERD,
CAV1, CAV2-DT, CAVIN3, CBFA2T2, CBFB, CBL, CBLL1, CBLL1-AS1, CBR4, CBX1, CBX3, CBX3P2, CBX5, CBX8, CBY1, CC2D1A, CC2D2A, CCAR2, CCDC102B, CCDC107, CCDC12, CCDC121, CCDC122, CCDC124, CCDC126,
CCDC127, CCDC134, CCDC14, CCDC142, CCDC146, CCDC146-AS1, CCDC148, CCDC15, CCDC159, CCDC163, CCDC167, CCDC174, CCDC18, CCDC183, CCDC186, CCDC190, CCDC3, CCDC30, CCDC32, CCDC34, CCDC38, CCDC40, CCDC47, CCDC51, CCDC57,
CCDC59, CCDC6, CCDC61, CCDC7, CCDC71, CCDC8, CCDC80, CCDC83, CCDC86, CCDC87, CCDC9, CCDC91, CCHCR1, CCM2, CCN1, CCN2, CCNB2P1, CCNC, CCND1, CCND2, CCND3, CCNDBP1, CCNE1, CCNE2, CCNF,
CCNH, CCNI, CCNI2, CCNJL, CCNT1, CCNT2, CCNYL1, CCPG1, CCS, CCSER2, CCT2, CCT3, CCT5, CCT8, CCZ1P1, CD164, CD200, CD248, CD274, CD276, CD2BP2, CD44, CD44-DT, CD46, CD47,
CD55, CD63, CD63-AS1, CD81, CD99P1, CDC123, CDC14B, CDC23, CDC25A, CDC25B, CDC25C, CDC27, CDC37, CDC37L1, CDC37L1-DT, CDC40, CDC42EP1, CDC42EP3, CDC42EP4, CDC42EP5, CDC42SE1, CDC45, CDC50B, CDC5L, CDC6,
CDC7, CDCA2, CDCA3, CDCA5, CDCA7, CDCA7L, CDH11, CDH2-AS1, CDH3, CDHR3, CDIP1, CDIPT, CDIPTOSP, CDK10, CDK11B, CDK12, CDK13, CDK15, CDK2, CDK2AP2, CDK4, CDK5RAP1, CDK5RAP2, CDK5RAP3, CDK6,
CDK7, CDK9, CDKAL1, CDKL1, CDKL3, CDKN1A, CDKN2A, CDKN2B-AS1, CDKN2C, CDKN2D, CDKN3, CDNF, CDON, CDPF1, CDS2, CDT1, CELF1, CELSR3, CEMIP2, CENATAC, CEND1, CENPA, CENPC, CENPE, CENPF,
CENPH, CENPI, CENPK, CENPL, CENPM, CENPN, CENPO, CENPP, CENPQ, CENPS, CENPS-CORT, CENPT, CENPU, CENPX, CEP120, CEP128, CEP131, CEP135, CEP152, CEP164, CEP170, CEP170B, CEP192, CEP290, CEP295,
CEP350, CEP41, CEP57, CEP57L1, CEP63, CEP76, CEP89, CEP95, CERCAM, CERT1, CFAP119, CFAP20, CFAP298, CFAP298-TCP10L, CFAP299, CFAP36, CFAP418, CFAP53, CFAP54, CFAP57, CFAP61, CFAP68, CFAP70, CFAP91, CFAP96,
CFAP97, CFB, CFDP1, CFH, CFL1, CFL2, CFLAR-AS1, CGGBP1, CGRRF1, CHAF1A, CHAF1B, CHAMP1, CHCHD2, CHCHD3, CHCHD4, CHCT1, CHD2, CHD3, CHD4, CHD8, CHDH, CHEK1, CHEK2, CHERP, CHFR,
CHILL1, CHIT1, CHLSN, CHM, CHML, CHMP1A, CHMP2A, CHMP3, CHMP4A, CHMP4B, CHMP5, CHMP7, CHN1, CHP1, CHPF, CHRAC1, CHRNA1, CHRNB1, CHST11, CHTF18, CHTF8, CHTOP, CIAO2A, CIAO3, CIB2,
CIC, CIDECP1, CIMAP1C, CIP2A, CIPC, CIRBP, CISD2, CIT, CITED2, CKLF, CKLF-CMTM1, CKS1B, CKS2, CLASP1, CLASP2, CLCC1, CLCF1, CLCN3, CLCN6, CLDN14-AS1, CLDN7, CLDND1, CLEC16A, CLEC2D, CLIC1,
CLIC4, CLIP1, CLIP4, CLMAT3, CLN3, CLN6, CLN8, CLPB, CLPTM1, CLSPN, CLSTN1, CLTC, CLU, CLUH, CMBL, CMC2, CMIP, CMPK1, CMTR1, CNBD2, CNIH3, CNNM2, CNNM4, CNOT1, CNOT10,
CNOT12, CNOT2, CNOT3, CNOT4, CNOT6, CNOT6L, CNOT7, CNOT9, CNP, CNPPD1, CNPY4, CNST, CNTLN, CNTRL, COA1, COA6, COASY, COBLL1, COCH, COG2, COG3, COG4, COG5, COG8, COL12A1,
COL16A1, COL1A1, COL1A2, COL27A1, COL4A2, COL5A2, COL6A4P1, COL7A1, COL8A1, COL9A2, COLEC11, COLGALT1, COMMD10, COMMD4, COMMD5, COMMD6, COMMD9, COPB1, COPE, COPG1, COPS2, COPS3, COPS4, COPS5, COPS7A,
COPS7B, COPS8, COPS8-DT, COPZ1, COQ10A, COQ2, COQ3, COQ4, COQ8A, COQ8B, CORO6, CORO7, CORO7-PAM16, COTL1, COX10, COX10-DT, COX11, COX14, COX15, COX16, COX17, COX18, COX19, COX20, COX6A1,
COX6CP5, COX7A2, COX7B, COX7C, COX8A, CP, CPA4, CPAP, CPB2-AS1, CPEB1, CPEB1-AS1, CPEB2, CPEB2-DT, CPEB4, CPED1, CPNE1, CPQ, CPSF2, CPSF4, CPSF6, CPT1C, CPT2, CRADD, CRAT, CRBN,
CREB1, CREB3, CREB3L1, CREB3L2, CREB3L2-AS1, CREB5, CREBL2, CREBRF, CREBZF, CRELD1, CREM, CRIM1, CRIM1-DT, CRIP2, CRKL, CRNKL1, CROCCP2, CRTC1, CRTC3-AS1, CRY1, CRY2, CRYAB, CRYBG1, CRYBG2, CRYZL1,
CS, CSAD, CSE1L, CSE1L-DT, CSF1, CSGALNACT1, CSK, CSNK1A1, CSNK1D, CSNK1E, CSNK1G1, CSNK1G2, CSNK2B, CSPP1, CSRNP2, CSRP1, CSTBP1, CSTF1, CSTF2T, CSTF3, CSTF3-DT, CSTPP1, CTC1, CTCF, CTDNEP1,
CTDSP1, CTDSP2, CTDSPL2, CTF1, CTHRC1, CTNNA1, CTNNBIP1, CTNND1, CTNS, CTPS1, CTSA, CTSB, CTSC, CTSD, CTSS, CTU1, CUEDC1, CUEDC2, CUL1, CUL2, CUL3, CUL4B, CUL5, CUL7, CUTC,
CUX1, CWC25, CXCL2, CXorf58, CXXC1, CYB561A3, CYB561D1, CYB5A, CYB5B, CYB5D1, CYB5R4, CYBRD1, CYC1, CYCS, CYFIP1, CYP1A1, CYP1B1, CYP20A1, CYP26B1, CYP2J2, CYP2S1, CYP4F12, CYP51A1, CYP51A1-AS1, CYREN,
CYTH1, CYTH2, CZIB, CZIB-DT, DAB2, DACT3, DACT3-AS1, DAD1, DAG1, DAGLB, DALRD3, DANT2, DAP-DT, DAP3, DAPK2, DARS2, DAW1, DAXX, DBF4, DBF4B, DBIL5P, DBN1, DBNL, DBP, DBR1,
DCAF1, DCAF12, DCAF13, DCAF16, DCAF17, DCAF6, DCAKD, DCBLD2, DCK, DCLRE1A, DCLRE1B, DCLRE1C, DCN, DCP1A, DCP2, DCPH1, DCSTAMP, DCTN2, DCTN5, DCTN6, DCTN6-DT, DCTPP1, DCUN1D3, DCUN1D4, DCUN1D5,
DDAH1, DDB2, DDHD1, DDHD2, DDI2, DDIAS, DDIT3, DDIT4, DDOST, DDR1, DDR2, DDX1, DDX10, DDX11, DDX11-AS1, DDX17, DDX18, DDX19A, DDX19A-DT, DDX19B, DDX23, DDX39A, DDX39B, DDX39B-AS1, DDX3X,
DDX42, DDX46, DDX47, DDX49, DDX5, DDX50, DDX51, DDX55, DDX6, DDX60, DDX60L, DEAF1, DEDD, DEGS1, DENND2B, DENND4A, DENND5B-AS1, DEPP1, DERL2, DERL3, DET1, DGAT2, DGAT2-DT, DGCR8, DGKA,
DGKE, DGKG, DGLUCY, DGUOK, DHCR24, DHDDS, DHDH, DHFR, DHFR2, DHODH, DHPS, DHRS1, DHRS3, DHRS4-AS1, DHRS4L2, DHTKD1, DHX15, DHX16, DHX30, DHX33, DHX35, DHX36, DHX38, DHX40, DHX8,
DIABLO, DIAPH1, DIAPH1-AS1, DIAPH3, DIDO1, DIMT1, DIP2B, DIP2C, DIP2C-AS2, DIPK2A, DIS3, DIS3L2, DISC1, DIXDC1, DKK2, DKKL1, DLC1, DLEU2, DLG2, DLG4, DLGAP1-AS6, DLGAP5, DLST, DMAC2L, DMAP1,
DMC1, DMPK, DMTF1, DMTF1-AS1, DMXL1, DNA2, DNAAF10, DNAAF19, DNAAF2, DNAAF3, DNAAF5, DNAH5, DNAI4, DNAI7, DNAJA1, DNAJA2, DNAJA2-DT, DNAJB1, DNAJB12, DNAJB2, DNAJB4, DNAJB5, DNAJB5-DT, DNAJB6, DNAJB9,
DNAJC11, DNAJC13, DNAJC14, DNAJC16, DNAJC17, DNAJC18, DNAJC2, DNAJC21, DNAJC25, DNAJC25-GNG10, DNAJC28, DNAJC30, DNAJC9-AS1, DNAL1, DNAL4, DNASE1L1, DNASE2, DNHD1, DNMBP, DNMBP-AS1, DNMT1, DNMT3A, DNTTIP1, DNTTIP2, DOC2A,
DOCK4, DOCK7, DOCK7-DT, DOK1, DONSON, DOP1A, DORIP1, DOT1L, DPAGT1, DPCD, DPH5, DPH5-DT, DPH6, DPH6-DT, DPM1, DPP8, DPP9, DPY19L3, DPY19L3-DT, DPY30, DPYD, DPYSL2, DR1, DRC10, DRC3,
DRC4, DRC9, DRG2, DSCC1, DSE, DSN1, DST, DSTN, DTD2, DTL, DTNA, DUS2, DUSP1, DUSP10, DUSP11, DUSP14, DUSP16, DUSP23, DUSP28, DUSP4, DUSP6, DUT, DUT-AS1, DVL2, DXO,
DYM, DYNC2I1, DYNC2I2, DYNC2LI1, DYNLL1, DYNLL2, DYNLL2-DT, DYNLRB2, DYNLT2, DYNLT4, DYRK1A, DYRK1B, DYRK4, DZANK1, DZIP1L, DZIP3, E2F1, E2F2, E2F3, E2F5, E2F6, E2F7, E2F8, EAF2, EBAG9,
EBF1, EBLN3P, EBNA1BP2, EBP, ECD, ECE2, ECH1, ECHDC1, ECSIT, ECT2, EDEM1, EDEM3, EDN1, EEA1, EED, EEF1A1, EEF1A1P23, EEF1AKMT3, EEF1B2, EEF1D, EEF1E1, EEF1G, EEF2, EEIG2, EFCAB11,
EFCAB5, EFCAB7, EFEMP2, EFHB, EFHC1, EFHD1, EFHD2, EFL1, EFNA4, EFNA4-EFNA3, EFNA5, EFNB1, EFNB3, EFTUD2, EGF, EGFLAM-AS5, EGLN2, EGR1, EHBP1, EHD1, EHD2, EHD4, EHD4-AS1, EHF, EHHADH,
EHMT1, EID1, EID2B, EIF1, EIF1AD, EIF1AX, EIF2A, EIF2AK3, EIF2AK3-DT, EIF2AK4, EIF2B4, EIF2B5, EIF2D, EIF2S1, EIF2S2, EIF2S3, EIF3B, EIF3D, EIF3E, EIF3F, EIF3G, EIF3H, EIF3J, EIF3J-DT, EIF3K,
EIF4A1, EIF4A2, EIF4A3, EIF4B, EIF4E, EIF4E2, EIF4ENIF1, EIF4G1, EIF4G2, EIF5, EIF5A, EIF5A2, EIF5B, EIF6, ELAC2, ELF1, ELF3, ELMO2, ELOF1, ELOVL1, ELOVL5, ELOVL6, ELP2, ELP3, ELP5,
ELP6, EMC1-AS1, EMC10, EMC3, EMC4, EMC6, EMD, EME1, EMG1, EMG1-1, EMILIN1, EML2, EML4, EML6, EMP1, EMSY, EMSY-DT, ENAH, ENC1, ENDOG, ENKUR, ENO1, ENO1-AS1, ENO3, ENOPH1,
ENPP2, ENPP3, ENSA, ENSG00000004866, ENSG00000064489, ENSG00000100101, ENSG00000105793, ENSG00000111671, ENSG00000111780, ENSG00000115239, ENSG00000120341, ENSG00000120709, ENSG00000124224, ENSG00000130703, ENSG00000137843, ENSG00000139323, ENSG00000141858, ENSG00000141979, ENSG00000144455, ENSG00000145391, ENSG00000145979, ENSG00000151327, ENSG00000156273, ENSG00000158169, ENSG00000163156,
ENSG00000164053, ENSG00000166272, ENSG00000166848, ENSG00000170919, ENSG00000171570, ENSG00000174840, ENSG00000176124, ENSG00000176912, ENSG00000177337, ENSG00000177738, ENSG00000177822, ENSG00000178636, ENSG00000180385, ENSG00000181222, ENSG00000183514, ENSG00000184220, ENSG00000186301, ENSG00000186448, ENSG00000186854, ENSG00000188002, ENSG00000188185, ENSG00000188223, ENSG00000188365, ENSG00000196096, ENSG00000196295,
ENSG00000196605, ENSG00000196826, ENSG00000196951, ENSG00000197182, ENSG00000198106, ENSG00000198948, ENSG00000200895, ENSG00000202360, ENSG00000203441, ENSG00000203546, ENSG00000203761, ENSG00000203804, ENSG00000204055, ENSG00000205056, ENSG00000205534, ENSG00000205622, ENSG00000205794, ENSG00000206417, ENSG00000206828, ENSG00000214145, ENSG00000214189, ENSG00000214439, ENSG00000215067, ENSG00000215154, ENSG00000215237,
ENSG00000215464, ENSG00000215790, ENSG00000215838, ENSG00000216331, ENSG00000216775, ENSG00000218180, ENSG00000218996, ENSG00000219491, ENSG00000219532, ENSG00000219993, ENSG00000223478, ENSG00000223485, ENSG00000223635, ENSG00000223725, ENSG00000223734, ENSG00000223745, ENSG00000224043, ENSG00000224063, ENSG00000224086, ENSG00000224311, ENSG00000224358, ENSG00000224467, ENSG00000224505, ENSG00000224579, ENSG00000224647,
ENSG00000224727, ENSG00000224897, ENSG00000225078, ENSG00000225098, ENSG00000225173, ENSG00000225205, ENSG00000225216, ENSG00000225446, ENSG00000225506, ENSG00000225511, ENSG00000225760, ENSG00000225981, ENSG00000226570, ENSG00000226580, ENSG00000226604, ENSG00000226803, ENSG00000226853, ENSG00000226856, ENSG00000227014, ENSG00000227028, ENSG00000227036, ENSG00000227110, ENSG00000227227, ENSG00000227248, ENSG00000227436,
ENSG00000227492, ENSG00000227540, ENSG00000227543, ENSG00000227671, ENSG00000227946, ENSG00000228175, ENSG00000228201, ENSG00000228242, ENSG00000228265, ENSG00000228293, ENSG00000228323, ENSG00000228327, ENSG00000228350, ENSG00000228393, ENSG00000228432, ENSG00000228624, ENSG00000228750, ENSG00000228782, ENSG00000228791, ENSG00000229388, ENSG00000229539, ENSG00000229582, ENSG00000229647, ENSG00000229652, ENSG00000229666,
ENSG00000229766, ENSG00000229862, ENSG00000230124, ENSG00000230185, ENSG00000230385, ENSG00000230438, ENSG00000230530, ENSG00000230630, ENSG00000230658, ENSG00000230955, ENSG00000230990, ENSG00000231154, ENSG00000231170, ENSG00000231294, ENSG00000231369, ENSG00000231770, ENSG00000231840, ENSG00000231920, ENSG00000232104, ENSG00000232117, ENSG00000232412, ENSG00000232725, ENSG00000232807, ENSG00000232912, ENSG00000233203,
ENSG00000233246, ENSG00000233387, ENSG00000233396, ENSG00000233491, ENSG00000233509, ENSG00000233547, ENSG00000233806, ENSG00000233825, ENSG00000233858, ENSG00000233937, ENSG00000234193, ENSG00000234494, ENSG00000234509, ENSG00000234678, ENSG00000234695, ENSG00000234784, ENSG00000234789, ENSG00000234961, ENSG00000235084, ENSG00000235214, ENSG00000235420, ENSG00000235790, ENSG00000235911, ENSG00000236200, ENSG00000236269,
ENSG00000236307, ENSG00000236318, ENSG00000236617, ENSG00000237021, ENSG00000237054, ENSG00000237298, ENSG00000237301, ENSG00000237352, ENSG00000237436, ENSG00000237945, ENSG00000238045, ENSG00000238266, ENSG00000238290, ENSG00000239332, ENSG00000239523, ENSG00000239552, ENSG00000239569, ENSG00000239899, ENSG00000239969, ENSG00000240875, ENSG00000241690, ENSG00000242147, ENSG00000242154, ENSG00000242180, ENSG00000242337,
ENSG00000242816, ENSG00000243243, ENSG00000244036, ENSG00000244167, ENSG00000244265, ENSG00000244573, ENSG00000244619, ENSG00000244879, ENSG00000245059, ENSG00000245281, ENSG00000245322, ENSG00000245750, ENSG00000245904, ENSG00000245910, ENSG00000245958, ENSG00000246334, ENSG00000246560, ENSG00000246982, ENSG00000247199, ENSG00000247311, ENSG00000247324, ENSG00000247993, ENSG00000248101, ENSG00000248161, ENSG00000248288,
ENSG00000248577, ENSG00000248996, ENSG00000249057, ENSG00000249209, ENSG00000249333, ENSG00000249494, ENSG00000249572, ENSG00000249650, ENSG00000249669, ENSG00000249740, ENSG00000249852, ENSG00000250299, ENSG00000250522, ENSG00000250622, ENSG00000250629, ENSG00000250727, ENSG00000250770, ENSG00000251131, ENSG00000251161, ENSG00000251209, ENSG00000251276, ENSG00000251298, ENSG00000251445, ENSG00000251535, ENSG00000251999,
ENSG00000252139, ENSG00000252211, ENSG00000253227, ENSG00000253320, ENSG00000253330, ENSG00000253549, ENSG00000253552, ENSG00000253582, ENSG00000253603, ENSG00000253669, ENSG00000253695, ENSG00000254170, ENSG00000254418, ENSG00000254433, ENSG00000254552, ENSG00000254678, ENSG00000254732, ENSG00000254979, ENSG00000255073, ENSG00000255121, ENSG00000255254, ENSG00000255292, ENSG00000255339, ENSG00000255377, ENSG00000255443,
ENSG00000255507, ENSG00000255508, ENSG00000255568, ENSG00000255606, ENSG00000255663, ENSG00000255835, ENSG00000255966, ENSG00000256028, ENSG00000256073, ENSG00000256100, ENSG00000256164, ENSG00000256206, ENSG00000256514, ENSG00000256566, ENSG00000256632, ENSG00000256825, ENSG00000256861, ENSG00000256966, ENSG00000257052, ENSG00000257097, ENSG00000257135, ENSG00000257221, ENSG00000257252, ENSG00000257303, ENSG00000257345,
ENSG00000257800, ENSG00000257839, ENSG00000257921, ENSG00000257953, ENSG00000258017, ENSG00000258082, ENSG00000258086, ENSG00000258125, ENSG00000258311, ENSG00000258325, ENSG00000258380, ENSG00000258384, ENSG00000258465, ENSG00000258493, ENSG00000258503, ENSG00000258529, ENSG00000258568, ENSG00000258633, ENSG00000258655, ENSG00000258677, ENSG00000258691, ENSG00000258704, ENSG00000258711, ENSG00000258748, ENSG00000258790
